Organism: Homo sapiens
Source: miEAA, miRTarBase mature

microRNAs (20):
- hsa-miR-211-5p
- hsa-miR-450b-5p
- hsa-miR-26a-5p
- hsa-miR-141-5p
- hsa-miR-492
- hsa-miR-6832-3p
- hsa-miR-4755-5p
- hsa-miR-3680-3p
- hsa-miR-16-2-3p
- hsa-miR-507
- hsa-miR-5006-3p
- hsa-miR-149-5p
- hsa-miR-129-5p
- hsa-miR-26b-5p
- hsa-miR-20a-3p
- hsa-miR-92a-3p
- hsa-miR-195-3p
- hsa-miR-623
- hsa-miR-204-5p
- hsa-miR-557

microRNA set: BID
